MORF4L1
Homo sapiens, Enrichr library BioPlex 2017

Set type: proteins that physically interact with the named protein or belong to its complex
Resource: http://bioplex.hms.harvard.edu/

Genes (34):
ASH1L, BRD8, DMAP1, EMSY, EP400, EP400P1, EPC1, EPC2, FOXR1, FOXR2, GATAD1, H2BC1, HDAC1, ING3, KAT5, KDM5A, MBTD1, MEAF6, MORF4L2, MRFAP1, MRFAP1L1, MRGBP, MYCL, PALB2, PHF12,
PLAC1, RBBP7, RUVBL1, RUVBL2, SGPL1, SIN3B, TRRAP, VPS72, YEATS4
